# peptide metabolic process

Organism: Rattus norvegicus
Source: Gene Ontology annotations
Aspect: biological process
Evidence codes: IBA biological aspect of ancestor; IDA direct assay; IEA electronic annotation; IEP expression pattern; IMP mutant phenotype; ISO sequence orthology; ISS sequence or structural similarity

The chemical reactions and pathways involving peptides, compounds of two or more amino acids where the alpha carboxyl group of one is bound to the alpha amino group of another.

Genes annotated directly (13):
- Abcb9 (ATP binding cassette subfamily B member 9): involved in, ISS; IEA; ISO
- Ace (angiotensin I converting enzyme): involved in, IMP PMID:10642323
- Anpep (alanyl aminopeptidase, membrane): involved in, IEA
- Cma1 (chymase 1): involved in, IEP PMID:15265236
- Cpd (carboxypeptidase D): involved in, IBA
- Cpe (carboxypeptidase E): involved in, IDA PMID:16219686; IBA
- Cpn1 (carboxypeptidase N subunit 1): involved in, IBA
- Cpz (carboxypeptidase Z): involved in, IBA
- Enpep (glutamyl aminopeptidase): involved in, IEA
- Ggt1 (gamma-glutamyltransferase 1): involved in, IEA
- Mme (membrane metallo-endopeptidase): involved in, IMP PMID:10642323
- Pam (peptidylglycine alpha-amidating monooxygenase): involved in, IDA PMID:18818385; IEA
- Thop1 (thimet oligopeptidase 1): acts upstream of or within, ISO

Shown not to apply (1):
- Aebp1 (AE binding protein 1): involved in, IBA

Further genes annotated to more specific terms (39):
Slc1a2, Gclc, Lta4h, Erap1, Nln, Gclm, Mmp7, Slc1a1, Lgals4, Lnpep, Ide, Tapbp, Ctsh, Hagh, Npepps, Naaladl1, Lancl2, Lancl1, Cryaa, Klk5, Tpp1, Furin, Aasdh, Adamts13, Trhde,
Pcsk1, Fam3d, Klk7, Mgst2, Ece1, Cndp2, Dmd, Cpq, Lancl3, Bdh2, Gss, Pcsk5, Cpa4, Elane

Identifier: GO:0006518
Synonyms: peptide metabolism
Parent terms: is a metabolic process
Child terms with annotated genes: peptide modification (5); peptide biosynthetic process (22); peptide catabolic process (20); peptide stabilization (1)
